modified amino acid binding
Canis lupus familiaris, Gene Ontology annotations

Binding to a modified amino acid.

Identifier: GO:0072341
Synonyms: amino acid derivative binding
Parent terms: is a binding
Child terms with annotated genes: phosphatidylserine binding (56); folic acid binding (4); phosphopantetheine binding (1); glutathione binding (4); L-DOPA binding (1)
Aspect: molecular function
Evidence codes: IEA electronic annotation

Genes annotated directly (3):
- CBS (cystathionine beta-synthase): enables, IEA
- NOX4 (NADPH oxidase 4): enables, IEA
- MMUT (methylmalonyl-CoA mutase): enables, IEA

Further genes annotated to more specific terms (66):
THBS1, SYT2, ANXA10, FCHO2, MGST2, HMGB1, APPL1, MFGE8, GSDMD, CAVIN2, ANXA13, CLEC19A, SYT6, LOC489080, C1QA, ANXA5, HAVCR1, ANXA4, RS1, GAP43, OSBPL10, SYT8, GSDMA, SYT13, ANXA11,
SCARB2, GPR143, ADGRB1, SYT11, LOC100687983, GSS, SYT7, SYT4, LANCL1, GSDMC, C1QC, ANXA8L1, ANXA2, SYT10, SMPD3, SYT3, SYT1, A0A8I3N425, ANXA1, PTGES, SLC19A1, JPH2, ANXA3, ANXA9, A0A8I3PQW5,
FTCD, GAS6, A0A8I3S7N3, ANXA7, SYT12, PLEKHN1, RPE65, TLN1, MTHFS, FASN, SYT5, ANXA6, A0A8I3NEP4, LOC609612, OSBPL5, APPL2
